Organism: Homo sapiens
Source: ChEA3 tissue library, brain
Content: genes co-expressed with the factor in samples of this tissue

Co-expressed genes (300):
DLX2, OR8U1, RP11-34H11.3, PRADC1P1, SCGN, FTLP14, RP11-72B4.2, FAM86MP, RP11-12A20.10, SOX4, RP11-974F13.1, DLX6, TXNP3, RP11-460G11.2, ADAM18, KRTAP13-2, RP11-432M8.12, OR51A3P, OR5S1P, XKR3, SNRPEP10, BCS1L, AC073135.2, AL672296.1, GPR78,
RP1-232L24.4, CTD-3187F8.12, RP11-730B22.1, RP5-916O11.3, NKAIN1P1, REXO1L6P, ELOA2, ISCA2P1, KLHDC8A, TCF12, NPY, CPN1, IQCF3, ELOA3BP, SNRPGP10, CRYZL1, ETV1, NKX2-1, MPPED2, HAT1, PCDHGA12, BANF1P1, PFN2, ERGIC3, FAM110B,
RP11-841C19.1, MAP3K1, AC003989.3, BEST3, IGLV5-52, DPYSL2, RTCB, DLX1, TIMD4, FAUP2, U2SURP, LBHD1, RIOX1, PIH1D2, SP8, SNTG1, TMEM184A, PLEKHH2, LMO1, GAD1, RP11-481N16.1, PMS2P6, RP11-485M7.1, AKR1B15, KCNMB2,
RP5-908D6.1, NANOS2, RP11-781M16.1, LLNLF-18A12.1, GLTPP1, C3orf70, ACTG1P14, GPD1, EI24P4, TCF4, ELAVL4, LDHAL6CP, EYA4, NHSL1, FASTKD5, OR8S1, THBS3, PROX1, CDH12P2, LRRN3, SOX11, ZNF44, C9orf152, DDX5, RND3,
RP11-639E23.1, KDM6A, DCX, ZNF407, JAKMIP2, DBI, MSANTD4, GALNTL5, RP4-791K14.2, SLC10A4, ARX, GPC6, MIR9-1HG, GAPDHP52, CEP95, IL2RA, PHACTR1, LSM12, NPM1P11, CRB1, ZNF32, RP11-330C7.3, ABCA1, SLC25A5P2, CCDC88A,
RPL18P10, KLF7, ANGPTL1, PON3, RP5-1022E24.6, SALL3, PSMA2P2, SLC35F1, RHOJ, SSR2, ZNF812P, CDCA7L, SRGAP2B, CDC42SE2, LDLRAD3, POM121B, METAP1D, PMS2P11, CTB-159G17.3, RUFY3, RP11-761B3.1, FABP7, SEMA5A, SLITRK2, C6orf62,
RFTN2, ETV5, PCDHB11, POLR1C, ROBO2, SLC22A25, ZNF630, PDS5B, F2RL3, CHD9, PA2G4P1, PMS2P7, LIMA1, IGDCC4, ABCC13, FBXO4, CRACR2A, CORO1C, FMO5, AFF2, MAPK1IP1L, RBM6, IGF1R, APMAP, DNAJC3,
IL18, PARP15, SRGAP2C, SRP9P1, LY9, TFEC, AP002962.1, ALDH9A1, CIROZ, TRIM33, RP11-294O2.1, ARL6IP1P3, RNF139, IGFL2, ARID1B, HNRNPA1P14, DOK2, CDCA7, KDM5B, MCM7, PTPRZ1, PDZRN3, ADAMTSL5, BOLA2P3, RPL7AP6,
DDAH1, DNAH11, TDRD1, CPA2, GLCCI1, SEL1L3, ACTL11P, PGA5, THRAP3, PTGIR, FRMD5, CACNB2, PLA2G4D, RPL21P28, NIBAN1, HTN1, SUB1, ASCC1, FAM171B, RP1-168P16.3, RP11-286N22.8, MON2, RP11-624D20.1, CCR9, RDH16,
DIP2B, CNPY1, UBA6, RP11-214K3.5, EPPIN, SEC14L6, NBPF12, ANKRD10, FAM163A, SP9, CTCFL, ESR2, ITGB8, RNASEL, CYP4F11, ARL6IP1P2, FYB2, CHURC1, MMP8, WDR7, HMGN2, TECRL, RP11-420A21.1, EPCIP, HMCN2,
FAM76A, MT-CYB, SEMA6D, MR1, RP11-451O13.1, HMGB1P41, TMEM182, TIGD1, TSC22D2, SOX9, ZNF286A, CATSPER1, MTND2P40, EEF1A1P11, FCF1P1, REEP3, MARCHF6, HDGFP1, KRT28, RBPJ, GGTLC4P, CRIPTOP4, GGTLC1, HLA-DQB2, AC022182.2,
ECI2, RP11-339A7.1, GGT6, ZNF737, STK31, FGD3, SDCBP, DCLRE1C, RP11-586E1.1, RPAP1, FBXO11, ELOVL2, SEPTIN11, TRIB2, REXO1L1P, LINC02898, CTD-2015B23.2, TEX56P, ANKRD13C, RBBP5, RP11-343H5.4, OPHN1, STMN1, MDS2, PCMTD1

Transcription factor: DLX5 (distal-less homeobox 5)
